Curated Gene Ontology annotations of one organism
Evidence codes: EXP inferred from experiment; IDA direct assay; IEP expression pattern; IPI physical interaction; ISS sequence or structural similarity; NAS non-traceable author statement; ND no data

cellular_component (cellular component, GO:0005575)
- ECPP44 (Phosphoprotein ECPP44): is active in, ND
- EMB-1 (Protein EMB-1): is active in, ND

extracellular region (cellular component, GO:0005576)
- EP1 (Epidermis-specific secreted glycoprotein EP1): located in, IDA PMID:8275102

mitochondrial inner membrane (cellular component, GO:0005743)
- COX2 (Cytochrome c oxidase subunit 2): located in, ISS
- MT-CYB (Cytochrome b): located in, ISS

nucleus (cellular component, GO:0005634)
- Q00265 (DNA sliding clamp PCNAL): located in, ISS

vacuolar lumen (cellular component, GO:0005775)
- INV*DC4 (Beta-fructofuranosidase, soluble isoenzyme I): located in, ISS

vacuole (cellular component, GO:0005773)
- INV*DC4: located in, EXP PMID:1541302

ATP hydrolysis activity (molecular function, GO:0016887)
- P23344 (Actin-2): enables, ISS
- P23343 (Actin-1): enables, ISS

GTPase activity (molecular function, GO:0003924)
- ARF1 (ADP-ribosylation factor 1): enables, ISS
- TBA (Tubulin alpha chain): enables, ISS

L-aspartate:2-oxoglutarate transaminase activity (molecular function, GO:0004069)
- P28734 (Aspartate aminotransferase, cytoplasmic): enables, ISS

NAD+ binding (molecular function, GO:0070403)
- P37142 (Bifunctional aspartokinase/homoserine dehydrogenase, chloroplastic): enables, ISS

aspartate kinase activity (molecular function, GO:0004072)
- P37142: enables, ISS

cytochrome-c oxidase activity (molecular function, GO:0004129)
- COX2: enables, ISS

homoserine dehydrogenase activity (molecular function, GO:0004412)
- P37142: enables, ISS

methionine adenosyltransferase activity (molecular function, GO:0004478)
- SAMS2 (S-adenosylmethionine synthase 2): enables, ISS
- SAMS1 (S-adenosylmethionine synthase 1): enables, ISS

molecular_function (molecular function, GO:0003674)
- ECPP44: enables, ND
- EMB-1: enables, ND

phenylalanine ammonia-lyase activity (molecular function, GO:0045548)
- PAL1 (Phenylalanine ammonia-lyase 1): enables, ISS

protein binding (molecular function, GO:0005515)
- PSKR (Phytosulfokine receptor 1): enables, IPI with UniProtKB:Q9XIC7 PMID:26308901

2-oxoglutarate metabolic process (biological process, GO:0006103)
- P28734: involved in, ISS

L-lysine biosynthetic process (biological process, GO:0009085)
- P37142: involved in, ISS

L-methionine biosynthetic process (biological process, GO:0071265)
- P37142: involved in, ISS

L-threonine biosynthetic process (biological process, GO:0009088)
- P37142: involved in, ISS

aspartate metabolic process (biological process, GO:0006531)
- P28734: involved in, ISS

biological_process (biological process, GO:0008150)
- EMB-1: involved in, ND

glutamate metabolic process (biological process, GO:0006536)
- P28734: involved in, ISS

regulation of defense response (biological process, GO:0031347)
- D9ZHN9 (Dau c 1 isoallergen Dau c 1.0301): involved in, IEP PMID:22093066

response to fungus (biological process, GO:0009620)
- D9ZHN9: involved in, IEP PMID:22093066

response to wounding (biological process, GO:0009611)
- D9ZHN9: involved in, IEP PMID:22093066

water transport (biological process, GO:0006833)
- EP1: involved in, NAS PMID:8275102

Organism: Daucus carota
